Organism: Homo sapiens
Source: miEAA, NPInter mature

microRNAs (49):
- hsa-miR-3184-3p
- hsa-miR-23a-3p
- hsa-miR-422a
- hsa-miR-106b-3p
- hsa-miR-520e-3p
- hsa-miR-378h
- hsa-miR-4429
- hsa-miR-378e
- hsa-miR-452-3p
- hsa-miR-892c-3p
- hsa-miR-378a-5p
- hsa-miR-520c-3p
- hsa-miR-378d
- hsa-miR-3139
- hsa-miR-320d
- hsa-miR-106a-3p
- hsa-miR-320c
- hsa-miR-20b-3p
- hsa-miR-320b
- hsa-miR-129-5p
- hsa-miR-378c
- hsa-miR-378f
- hsa-miR-520b-3p
- hsa-miR-4676-3p
- hsa-miR-330-3p
- hsa-miR-425-5p
- hsa-miR-1298-5p
- hsa-miR-339-5p
- hsa-miR-378i
- hsa-miR-378b
- hsa-miR-28-3p
- hsa-miR-4262
- hsa-miR-130a-3p
- hsa-miR-519d-3p
- hsa-miR-423-5p
- hsa-miR-409-5p
- hsa-miR-23c
- hsa-miR-486-3p
- hsa-miR-520f-3p
- hsa-miR-491-3p
- hsa-miR-23b-3p
- hsa-miR-372-3p
- hsa-miR-526b-3p
- hsa-miR-6884-5p
- hsa-miR-129-2-3p
- hsa-miR-93-3p
- hsa-miR-181b-3p
- hsa-miR-708-3p
- hsa-miR-485-3p

microRNA set: RP11-316M1.12
